Organism: Homo sapiens
Source: Human Phenotype Ontology gene annotations

Genes with this phenotype in their diseases (4):
- CYBA (cytochrome b-245 alpha chain): granulomatous disease, chronic, autosomal recessive, cytochrome b-negative (OMIM:233690)
- CYBB (cytochrome b-245 beta chain): granulomatous disease, chronic, X-linked (OMIM:306400)
- NCF1 (neutrophil cytosolic factor 1): granulomatous disease, chronic, autosomal recessive, cytochrome b-positive, type 1 (OMIM:233700)
- NCF2 (neutrophil cytosolic factor 2): granulomatous disease, chronic, autosomal recessive, cytochrome b-positive, type 2 (OMIM:233710)

Phenotype: Recurrent Serratia infection
Increased susceptibility to Serratia infections as manifested by recurrent episodes of Serratia infection.
Identifier: HP:0002741
Synonyms: Chronic Serratia infection; Persistent Serratia infection; Recurrent infection with Serratia species; Recurrent infection with Serratia spp; Recurrent Serratia marcescens infections
Parent terms: is a Recurrent gram-negative bacterial infections; is a Unusual Serratia infection
